# U4 snRNP (GO:0005687)

Organism: Homo sapiens
Source: miEAA, GO Annotations indirect mature

microRNAs (289):
hsa-let-7a-2-3p hsa-let-7b-5p hsa-let-7d-3p hsa-let-7g-3p hsa-miR-1205 hsa-miR-1206 hsa-miR-1237-5p hsa-miR-124-3p hsa-miR-1247-3p hsa-miR-125b-5p hsa-miR-1262 hsa-miR-1273h-5p hsa-miR-1281 hsa-miR-1285-3p hsa-miR-1295b-3p hsa-miR-1304-3p hsa-miR-1306-5p hsa-miR-1307-3p hsa-miR-1343-3p hsa-miR-137-3p hsa-miR-142-3p hsa-miR-142-5p hsa-miR-1468-3p hsa-miR-148b-3p hsa-miR-149-3p
hsa-miR-149-5p hsa-miR-15a-3p hsa-miR-1827 hsa-miR-183-3p hsa-miR-183-5p hsa-miR-185-3p hsa-miR-1908-3p hsa-miR-190a-3p hsa-miR-1910-3p hsa-miR-192-5p hsa-miR-193b-3p hsa-miR-196a-3p hsa-miR-196a-5p hsa-miR-199a-3p hsa-miR-199b-3p hsa-miR-2053 hsa-miR-2115-3p hsa-miR-215-5p hsa-miR-218-5p hsa-miR-23a-5p hsa-miR-23b-5p hsa-miR-24-3p hsa-miR-2467-3p hsa-miR-25-3p hsa-miR-26b-5p
hsa-miR-2861 hsa-miR-296-3p hsa-miR-30b-3p hsa-miR-30c-1-3p hsa-miR-30c-2-3p hsa-miR-3120-3p hsa-miR-3122 hsa-miR-3129-5p hsa-miR-3148 hsa-miR-3155a hsa-miR-3155b hsa-miR-3165 hsa-miR-3187-5p hsa-miR-3190-3p hsa-miR-32-5p hsa-miR-320a-3p hsa-miR-323a-5p hsa-miR-330-3p hsa-miR-337-3p hsa-miR-340-5p hsa-miR-342-5p hsa-miR-3612 hsa-miR-363-3p hsa-miR-3660 hsa-miR-3665
hsa-miR-367-3p hsa-miR-3689a-3p hsa-miR-3689b-3p hsa-miR-3689c hsa-miR-3714 hsa-miR-376a-3p hsa-miR-376b-3p hsa-miR-377-5p hsa-miR-383-3p hsa-miR-3911 hsa-miR-3913-5p hsa-miR-3929 hsa-miR-410-3p hsa-miR-424-3p hsa-miR-4256 hsa-miR-4257 hsa-miR-4284 hsa-miR-4318 hsa-miR-4330 hsa-miR-4418 hsa-miR-4422 hsa-miR-4426 hsa-miR-4428 hsa-miR-4432 hsa-miR-4433a-3p
hsa-miR-4433b-3p hsa-miR-4434 hsa-miR-4447 hsa-miR-4452 hsa-miR-4456 hsa-miR-4457 hsa-miR-4470 hsa-miR-4472 hsa-miR-4478 hsa-miR-4485-5p hsa-miR-4488 hsa-miR-450a-1-3p hsa-miR-4516 hsa-miR-4526 hsa-miR-4531 hsa-miR-4537 hsa-miR-454-5p hsa-miR-455-3p hsa-miR-4638-5p hsa-miR-4647 hsa-miR-4649-3p hsa-miR-4651 hsa-miR-4659a-5p hsa-miR-4659b-5p hsa-miR-4662b
hsa-miR-4664-5p hsa-miR-4665-3p hsa-miR-4668-5p hsa-miR-4675 hsa-miR-4676-5p hsa-miR-4680-5p hsa-miR-4681 hsa-miR-4685-5p hsa-miR-4697-5p hsa-miR-4699-3p hsa-miR-4701-3p hsa-miR-4717-5p hsa-miR-4722-5p hsa-miR-4728-5p hsa-miR-4736 hsa-miR-4738-3p hsa-miR-4741 hsa-miR-4743-5p hsa-miR-4759 hsa-miR-4766-5p hsa-miR-4767 hsa-miR-4768-3p hsa-miR-4772-3p hsa-miR-4776-3p hsa-miR-4786-3p
hsa-miR-4793-3p hsa-miR-484 hsa-miR-485-5p hsa-miR-486-3p hsa-miR-490-3p hsa-miR-498-5p hsa-miR-5001-3p hsa-miR-500a-3p hsa-miR-500a-5p hsa-miR-501-3p hsa-miR-5011-5p hsa-miR-502-3p hsa-miR-508-5p hsa-miR-509-3-5p hsa-miR-509-5p hsa-miR-5186 hsa-miR-5189-5p hsa-miR-541-3p hsa-miR-548aj-5p hsa-miR-548aw hsa-miR-548c-3p hsa-miR-548e-5p hsa-miR-548f-5p hsa-miR-548g-5p hsa-miR-548x-5p
hsa-miR-551b-5p hsa-miR-5571-5p hsa-miR-5590-3p hsa-miR-5590-5p hsa-miR-5680 hsa-miR-5703 hsa-miR-5704 hsa-miR-575 hsa-miR-576-3p hsa-miR-577 hsa-miR-6077 hsa-miR-6079 hsa-miR-608 hsa-miR-6086 hsa-miR-6089 hsa-miR-612 hsa-miR-6124 hsa-miR-615-3p hsa-miR-642a-3p hsa-miR-642b-3p hsa-miR-643 hsa-miR-649 hsa-miR-6499-3p hsa-miR-650 hsa-miR-6511a-5p
hsa-miR-6511b-5p hsa-miR-6512-3p hsa-miR-6513-5p hsa-miR-6516-5p hsa-miR-654-5p hsa-miR-660-3p hsa-miR-661 hsa-miR-665 hsa-miR-671-5p hsa-miR-6719-3p hsa-miR-6720-5p hsa-miR-6721-5p hsa-miR-6730-3p hsa-miR-6735-3p hsa-miR-6736-5p hsa-miR-6737-5p hsa-miR-6741-3p hsa-miR-6742-3p hsa-miR-6746-5p hsa-miR-6747-5p hsa-miR-6749-5p hsa-miR-6751-5p hsa-miR-6752-5p hsa-miR-6756-5p hsa-miR-6758-5p
hsa-miR-6766-5p hsa-miR-6771-5p hsa-miR-6774-5p hsa-miR-6778-3p hsa-miR-6779-5p hsa-miR-6780a-5p hsa-miR-6782-5p hsa-miR-6783-3p hsa-miR-6785-5p hsa-miR-6788-5p hsa-miR-6791-3p hsa-miR-6798-5p hsa-miR-6799-5p hsa-miR-6803-5p hsa-miR-6807-5p hsa-miR-6808-5p hsa-miR-6811-5p hsa-miR-6812-5p hsa-miR-6819-5p hsa-miR-6823-5p hsa-miR-6828-5p hsa-miR-6829-3p hsa-miR-6830-5p hsa-miR-6833-5p hsa-miR-6835-5p
hsa-miR-6836-3p hsa-miR-6837-5p hsa-miR-6842-5p hsa-miR-6846-5p hsa-miR-6848-5p hsa-miR-6849-3p hsa-miR-6852-5p hsa-miR-6856-3p hsa-miR-6856-5p hsa-miR-6858-3p hsa-miR-6860 hsa-miR-6883-3p hsa-miR-6883-5p hsa-miR-6884-5p hsa-miR-6888-5p hsa-miR-6890-3p hsa-miR-6890-5p hsa-miR-6893-5p hsa-miR-7106-5p hsa-miR-7110-5p hsa-miR-7113-5p hsa-miR-7114-5p hsa-miR-7160-5p hsa-miR-766-3p hsa-miR-766-5p
hsa-miR-7703 hsa-miR-7847-3p hsa-miR-7977 hsa-miR-802 hsa-miR-8080 hsa-miR-876-3p hsa-miR-877-3p hsa-miR-887-5p hsa-miR-92a-2-5p hsa-miR-92a-3p hsa-miR-92b-3p hsa-miR-93-5p hsa-miR-939-3p hsa-miR-940
